Phenotype: Meibomian gland inflammation
Species: Mus musculus
Database: Mouse Genome Informatics, Mammalian Phenotype annotations of single-gene genotypes
Description: local accumulation of fluid, plasma proteins, and leukocytes in the meibum-secreting modified lobulated sebaceous glands located at the rim of the eyelids inside the tarsal plate; chronic Meibomian gland inflammation can lead to a lump in the eyelid known as a Meibomian gland cyst (aka chalazion)
Identifier: MP:0013392
Synonyms: meibomianitis; meibomitis; posterior blepharitis
Parent terms: is a blepharitis; is a abnormal Meibomian gland physiology

Genes whose perturbation gives this phenotype (1):
- Sod1 (superoxide dismutase 1, soluble): Sod1<tm1Leb>/Sod1<tm1Leb> PMID:25036096
